AFDL
Caenorhabditis elegans, WormBase anatomy annotations

Amphid finger cell, neuron associated with amphid sheath

Identifier: WBbt:0003993
Parent terms: is a lateral ganglion left neuron; is a AFD; is a head neuron; is a embryonic cell; part of amphid left sensillum
Child terms with annotated genes: amphid process (5)

Genes expressed here (80):
- aho-3 (Alpha/beta hydrolase domain-containing protein aho-3): WBPaper00040997
- arcp-1 (ANK_REP_REGION domain-containing protein): WBPaper00058877 | enriched, WBPaper00061340; WBPaper00065841
- arrd-4 (Arrestin C-terminal-like domain-containing protein): WBPaper00060815 | enriched, WBPaper00065841
- bra-1 (MYND-type domain-containing protein): WBPaper00004784 | enriched, WBPaper00065841
- cank-26 (Cilia- and flagella-associated protein 157): WBPaper00024994
- ceh-14 (LIM/homeobox protein ceh-14): WBPaper00003981; WBPaper00042307; WBPaper00060123
- ceh-23 (Homeobox protein ceh-23): WBPaper00060123 | enriched, WBPaper00065841
- ceh-54 (Homeobox domain-containing protein): WBPaper00060123 | enriched, WBPaper00065841
- ceh-58 (Homeobox domain-containing protein): WBPaper00060123 | enriched, WBPaper00061340
- che-7 (Innexin): WBPaper00059067 | enriched, WBPaper00061340
- cng-3 (Cyclic nucleotide-binding domain-containing protein): WBPaper00060815; WBPaper00024571; WBPaper00043992 | enriched, WBPaper00065841
- crh-1 (CREB homolog crh-1): WBPaper00050225
- dac-1 (Dachshund homolog dac-1): WBPaper00024671 | enriched, WBPaper00061340; WBPaper00065841
- daf-25 (Dauer abnormal formation protein 25): WBPaper00037836
- dbl-1 (Protein dbl-1): WBPaper00003454
- ddn-1 (Protein containing ALS2cr12 (ALS2CR12) signature): WBPaper00053550
- dgk-3 (putative diacylglycerol kinase 3): WBPaper00024671 | enriched, WBPaper00061340; WBPaper00065841
- dkf-2 (Serine/threonine-protein kinase dkf-2): WBPaper00035080 | enriched, WBPaper00061340
- dmd-9 (DM domain-containing protein): WBPaper00064718 | enriched, WBPaper00061340; WBPaper00065841
- dpy-14 (Nematode cuticle collagen N-terminal domain-containing protein): WBPaper00027121
- dyf-11 (TRAF3-interacting protein 1): WBPaper00024994
- eat-4 (Major facilitator superfamily (MFS) profile domain-containing protein;putative vesicular glutamate transporter eat-4): WBPaper00038117; WBPaper00044482; WBPaper00060815
- egl-2 (Potassium voltage-gated channel protein eag): WBPaper00003771
- flp-6 (QQDSEVEREMM): WBPaper00024197; WBPaper00060815 | enriched, WBPaper00061340; WBPaper00065841 | uncertain, WBPaper00006052
- gcy-18 (Receptor-type guanylate cyclase gcy-18): WBPaper00060815; WBPaper00027040; WBPaper00027174 | enriched, WBPaper00061340; WBPaper00065841
- gcy-21 (Receptor-type guanylate cyclase gcy-21): WBPaper00060815
- gcy-23 (Receptor-type guanylate cyclase gcy-23): WBPaper00027040; WBPaper00027174 | enriched, WBPaper00061340; WBPaper00065841
- gcy-29 (Receptor-type guanylate cyclase gcy-29): WBPaper00027174 | enriched, WBPaper00061340; WBPaper00065841
- gcy-8 (Receptor-type guanylate cyclase gcy-8): WBPaper00002839; WBPaper00004727; WBPaper00024671; 2 more | enriched, WBPaper00061340; WBPaper00065841
- gpc-1 (Guanine nucleotide-binding protein subunit gamma): WBPaper00005150; WBPaper00060815 | enriched, WBPaper00065841
- ins-39 (INSulin related): WBPaper00066807 | enriched, WBPaper00065841
- inx-19 (Innexin-19): WBPaper00029404; WBPaper00041675; WBPaper00060815 | enriched, WBPaper00061340
- K08C7.4 (uncharacterized protein): uncertain, WBPaper00061405
- kin-29 (Serine/threonine-protein kinase kin-29): WBPaper00005098; WBPaper00025090
- lin-4 (ncRNA): WBPaper00041184
- mapk-15 (Mitogen-activated protein kinase 15): WBPaper00051560; WBPaper00053550 | enriched, WBPaper00061340; WBPaper00065841
- mir-791 (miscRNA): WBPaper00050200
- msi-1 (RNA-binding protein Musashi homolog 1): WBPaper00045009
- ncs-1 (Neuronal calcium sensor 1): WBPaper00004666; WBPaper00050713 | enriched, WBPaper00061340
- nhr-36 (Nuclear hormone receptor E75): WBPaper00024671 | enriched, WBPaper00061340; WBPaper00065841
- nhr-38 (Nuclear receptor domain-containing protein): WBPaper00003754; WBPaper00024671 | enriched, WBPaper00061340; WBPaper00065841
- nlp-21 (Neuropeptide-Like Protein): WBPaper00004975
- nlp-7 (Neuropeptide-like protein 7): WBPaper00004975 | enriched, WBPaper00061340
- nmur-1 (G-protein coupled receptors family 1 profile domain-containing protein): WBPaper00059641
- nphp-1 (Nephrocystin-1-like protein): WBPaper00024994 | enriched, WBPaper00061340
- ntc-1 (Nematocin): WBPaper00041683; WBPaper00041684 | enriched, WBPaper00061340; WBPaper00065841
- ocr-2 (Ion transport domain-containing protein): WBPaper00060815
- oig-8 (Ig-like domain-containing protein): WBPaper00051345 | enriched, WBPaper00061340; WBPaper00065841
- osm-6 (Intraflagellar transport protein 52 C-terminal domain-containing protein): WBPaper00002980 | enriched, WBPaper00061340
- osm-9 (Ion transport domain-containing protein): WBPaper00060815
- pde-1 (Phosphodiesterase;putative 3',5'-cyclic phosphodiesterase pde-1): WBPaper00049423 | enriched, WBPaper00065841
- pde-2 (putative 3',5'-cyclic phosphodiesterase pde-2): WBPaper00044335
- pde-5 (putative 3',5'-cyclic phosphodiesterase pde-5): WBPaper00044335 | enriched, WBPaper00061340; WBPaper00065841
- pdf-1 (Pigment dispersing factor homolog pdf-1): uncertain, WBPaper00041718
- pkc-1 (Protein kinase C;Protein kinase C-like 1B): WBPaper00025220
- pkc-2 (Protein kinase C;Protein kinase C-like 2): WBPaper00051513 | enriched, WBPaper00061340
- plc-1 (1-phosphatidylinositol 4,5-bisphosphate phosphodiesterase epsilon-1;Phosphoinositide phospholipase C): WBPaper00043994
- pnc-1 (nicotinamidase): WBPaper00045161
- R13H7.2 (G-protein coupled receptors family 1 profile domain-containing protein): enriched, WBPaper00065841 | uncertain, WBPaper00024671
- rdl-1 (Rentinal Degeneration 3-Like): WBPaper00053500 | enriched, WBPaper00065841
- shn-1 (Protein shank): WBPaper00024671
- slo-2 (RCK N-terminal domain-containing protein): WBPaper00055345
- spin-3 (Major facilitator superfamily (MFS) profile domain-containing protein): WBPaper00050558
- srab-4 (Serpentine Receptor, class AB (Class A-like)): WBPaper00024667
- srg-25 (Serpentine receptor class gamma): WBPaper00053510
- srtx-1 (G-protein coupled receptors family 1 profile domain-containing protein): WBPaper00024671 | enriched, WBPaper00061340; WBPaper00065841
- srv-32 (G-protein coupled receptors family 1 profile domain-containing protein): WBPaper00053510 | uncertain, WBPaper00060815
- tax-2 (Cyclic nucleotide-binding domain-containing protein): WBPaper00002584; WBPaper00060815 | enriched, WBPaper00061340; WBPaper00065841
- tax-4 (Cyclic nucleotide-gated channel): WBPaper00002585 | enriched, WBPaper00061340; WBPaper00065841
- tax-6 (Serine/threonine-protein phosphatase 2B catalytic subunit): WBPaper00005148 | enriched, WBPaper00061340
- tba-9 (Tubulin alpha chain): WBPaper00036195
- tbb-4 (Tubulin beta-4 chain): WBPaper00036195
- tmc-1 (Transmembrane channel-like protein 1): uncertain, WBPaper00041946
- ttx-1 (Homeobox protein ttx-1): WBPaper00004879; WBPaper00024671; WBPaper00060123 | enriched, WBPaper00061340; WBPaper00065841
- ttx-7 (Inositol monophosphatase ttx-7): WBPaper00028886
- tyra-3 (G-protein coupled receptors family 1 profile domain-containing protein): uncertain, WBPaper00038234
- ugt-50 (Putative UDP-glucuronosyltransferase ugt-50;UDP-glucuronosyltransferase;glucuronosyltransferase): WBPaper00024994
- Y55D5A.1 (Mediator complex subunit 8): WBPaper00024994 | enriched, WBPaper00061340
- zig-5 (Zwei Ig domain protein zig-5): WBPaper00005064; WBPaper00024671 | enriched, WBPaper00061340
- zyg-8 (Serine/threonine-protein kinase zyg-8): WBPaper00064143

Genes expressed here: WBPaper00060123 (18):
nsy-7 alr-1 ceh-82 ceh-48 ceh-74 ceh-21 zfh-2 ceh-88 ceh-39 ceh-79 ceh-100 lim-7 ceh-41 ceh-89 ceh-38 dsc-1 ceh-30 ceh-44

Genes expressed here: enriched, WBPaper00061340 (212):
aakg-3, aat-6, aqp-12, ari-2, arl-3, avr-15, bath-37, bbs-1, bbs-2, bbs-4, bbs-5, bbs-8, bbs-9, C03C10.5, C05G5.3, C17B7.9, C17E4.19, C27A2.7, C30E1.8, C35D10.12, C35E7.11, C35E7.2, C37C3.11, C38H2.3, C46C11.3,
C50B8.4, cal-2, cal-4, capa-1, cat-1, ccep-290, cdr-4, ceh-37, ceph-41, che-13, che-6, cnb-1, cnnm-1, cnp-2, crtc-1, cutl-26, cyp-13B2, daf-19, daf-7, dhc-4, dhhc-11, dmd-6, dyf-1, dyf-3, dyf-5,
E02A10.3, egl-21, egl-3, ensa-1, F01E11.3, F02E11.7, F08G2.8, F13E9.11, F22B8.7, F26D2.13, F26D2.14, F26D2.15, F29A7.4, F33E2.5, F38A5.22, F38B6.6, F38E11.6, F40F8.1, F48A9.2, F48E3.9, F48E8.8, F54E4.2, F55D10.4, F55D12.1, fbxa-24,
fbxb-114, fbxb-18, fbxb-19, fbxb-26, fbxb-70, fbxc-20, fbxc-53, fipr-4, flp-27, glb-16, glb-6, gopc-1, H10D18.1, H14N18.4, his-35, hsp-16.2, hsp-16.21, hsp-16.41, hsp-90, ift-20, ift-81, ifta-2, ilcr-1, ins-17, irk-2,
jbts-14, K02A2.5, K02F2.5, K05B2.2, K05D4.9, K09E9.7, lact-1, lgc-20, lon-2, M03C11.1, mec-8, mks-1, mks-2, mks-3, mks-5, mks-6, mksr-1, mksr-2, mls-2, mtrr-1, ncs-6, nhr-132, nhr-157, nhr-197, nhr-258,
nhr-51, nhr-58, nlp-14, nlp-41, nlp-45, nlp-50, nlp-68, nphp-2, nphp-4, npr-18, nrsn-1, nssp-16, nssp-2, nssp-56, oig-1, osm-12, osm-5, pghm-1, pqn-73, ptb-1, ptr-5, pugs-9, R05D7.3, R05G6.9, R06C1.6,
R07E5.17, R13H4.6, rbf-1, rfip-1, rgef-1, sbt-1, snt-4, sox-3, spe-29, sra-25, srj-11, srlf-10, svop-1, T02E9.5, T02G5.3, T04C12.9, T05C7.4, T08B2.11, T10B5.4, T10H9.1, T14B1.1, T19C4.1, T21B4.15, T22D1.5, tctn-1,
tent-5, tkr-1, tmem-107, tmem-17, tmem-231, tofu-2, tpan-1, trpa-2, uev-2, ulp-5, unc-119, unc-43, unc-96, W04A4.6, W04C9.5, W09G12.10, wdr-60, xbx-4, Y37F4.2, Y38E10A.8, Y38E10A.9, Y38F1A.2, Y41C4A.17, Y42H9AR.2, Y47G6A.32,
Y48C3A.5, Y54E10BL.3, Y54F10AM.8, Y56A3A.30, Y57G11C.5, Y58A7A.4, Y58A7A.5, Y82E9BL.18, zig-4, ZK54.3, ZK899.7, ZK973.9

Genes expressed here: enriched, WBPaper00061340; WBPaper00065841 (56):
arl-13, C06E2.1, C34B2.9, C39B10.7, C39D10.5, C48B4.3, dmd-8, egl-13, F11E6.10, F13H10.9, F18E9.1, F19C7.8, F20A1.4, F23D12.3, F37A4.6, F46B6.9, F52D10.4, F54D1.1, F56D2.8, F58H1.2, fipr-7, gei-3, guk-1, ins-14, K06A4.2,
K11H12.9, M02A10.1, nex-4, nhr-124, nhr-158, nhr-159, nhr-185, nhr-230, nhr-268, nhr-30, nhr-52, nimk-1, nlp-119, nlp-91, npr-34, nssp-29, nssp-44, pyt-1, R08A2.7, semi-1, shk-1, ssr-2, sulp-1, T05C1.2, T06E4.7,
T06G6.3, T11B7.2, T24C4.3, twk-14, Y48G8AR.2, ZC434.3

Genes expressed here: enriched, WBPaper00065841 (115):
- pef-1 (Serine/threonine-protein phosphatase with EF-hands pef-1)
- fbxa-137 (DUF38 domain-containing protein)
- ttr-19 (Transthyretin-like family protein)
- linc-104 (ncRNA)
- F45D3.3 (uncharacterized protein)
- T07D10.1 (CX domain-containing protein)
- F07C6.3 (DUF1793 domain-containing protein)
- ins-26 (INSulin related)
- mgl-3 (G-protein coupled receptors family 3 profile domain-containing protein)
- C25B8.8 (Claudin domain-containing protein 2)
- klu-2 (C2H2-type domain-containing protein)
- snt-6 (C2 domain-containing protein)
- T03G11.10 (DUF19 domain-containing protein)
- F52H2.3 (uncharacterized protein)
- F20D12.7 (Ion_trans domain-containing protein)
- zchc-1A (Zinc finger C2HC domain-containing protein zchc-1A)
- T05H10.8 (peroxiredoxin-like family protein)
- nssp-50 (uncharacterized protein)
- nhr-26 (Nuclear receptor domain-containing protein)
- kvs-4 (BTB domain-containing protein;putative voltage-gated potassium channel subunit kvs-4)
- kvs-5 (BTB domain-containing protein)
- C39D10.11 (SOCS box domain-containing protein)
- F43B10.1 (EF-hand domain-containing protein)
- dct-15 (RGS domain-containing protein)
- M6.4 (EB domain-containing protein)
- C40H5.2 (EGF-like domain-containing protein)
- shl-1 (BTB domain-containing protein)
- ZK84.2 (EXPERA domain-containing protein)
- pqn-74 (Chitin-binding type-2 domain-containing protein)
- ztf-30 (Zinc finger transcription factor family protein 30)
- F30H5.5 (Salivary lipocalin)
- srt-53 (Serpentine Receptor, class T)
- dbd-8 (DB domain-containing protein)
- C36B7.3 (uncharacterized protein)
- C12D8.2 (pseudo)
- M03E7.1 (Major sperm protein)
- nhr-215 (pseudo)
- ins-23 (putative insulin-like peptide alpha-type 3)
- csp-1 (Caspase A subunit p16)
- tag-4 (DBD_Tnp_Mut domain-containing protein)
- sri-20 (Serpentine Receptor, class I)
- K06A4.8 (pseudo)
- F59A7.2 (Late embryogenesis abundant protein D-29-like)
- H10D18.6 (pseudo)
- pqm-1 (Zinc finger transcription factor pqm-1)
- C44C10.11 (Rhoptry protein)
- ZK673.1 (ShKT domain-containing protein;uncharacterized protein)
- H10D12.2 (pseudo)
- W05E10.2 (uncharacterized protein)
- nhr-283 (Nuclear Hormone Receptor family)
- ltah-1.2 (Peptidase M1 leukotriene A4 hydrolase/aminopeptidase C-terminal domain-containing protein)
- mam-8 (MAM domain-containing protein)
- C13G3.1 (ELYS)
- E04D5.4 (ShKT domain-containing protein)
- F10G2.7 (DUF1248 domain-containing protein)
- npr-45 (G-protein coupled receptors family 1 profile domain-containing protein)
- Y102A11A.9 (HALZ domain-containing protein;Lebercilin domain-containing protein)
- snt-7 (C2 domain-containing protein)
- F32D8.7 (BPTI/Kunitz inhibitor domain-containing protein)
- R02D3.8 (Exonuclease domain-containing protein)
- M02D8.7 (uncharacterized protein)
- ugt-32 (glucuronosyltransferase)
- skpt-1 (F-box domain-containing protein)
- unc-31 (Calcium-dependent secretion activator)
- ZK418.11 (NR LBD domain-containing protein)
- clh-1 (CBS domain-containing protein)
- nhr-43 (Nuclear hormone receptor family member nhr-43)
- F32H5.1 (Peptidase C1A papain C-terminal domain-containing protein)
- srh-187 (Serpentine Receptor, class T)
- F07C6.2 (uncharacterized protein)
- T05E11.7 (pseudo)
- nhr-214 (Nuclear Hormone Receptor family)
- set-15 (SET domain-containing protein)
- R02D5.4 (Ovule protein)
- mam-1 (MAM domain-containing protein)
- kqt-1 (Potassium voltage-gated channel subfamily KQT member 5)
- T09A5.14 (Neuropeptide-Like Protein)
- gcy-37 (Soluble guanylate cyclase gcy-37)
- nssp-41 (MS Related Protein)
- F46F2.5 (CDT1 domain-containing protein)
- col-109 (Nematode cuticle collagen N-terminal domain-containing protein)
- K01A12.2 (uncharacterized protein)
- C33B4.4 (uncharacterized protein)
- pmp-4 (ABC transporter domain-containing protein)
- Y45G5AM.4 (HTH_17 domain-containing protein)
- emb-27 (Cell division cycle protein 16 homolog)
- scd-2 (ALK tyrosine kinase receptor homolog scd-2)
- pmk-2 (Mitogen-activated protein kinase pmk-2;mitogen-activated protein kinase)
- R08A2.1 (DUF236 domain-containing protein)
- npr-39 (G-protein coupled receptors family 1 profile domain-containing protein)
- F22D6.15 (uncharacterized protein)
- ins-30 (INSulin related)
- C23G10.5 (F-box associated domain-containing protein)
- asd-2 (K Homology domain-containing protein;RNA-binding protein asd-2)
- lgc-30 (Neurotransmitter-gated ion-channel ligand-binding domain-containing protein)
- npr-15 (Neuropeptide receptor 15)
- srg-50 (Serpentine receptor class gamma)
- Y67D8B.2 (NR LBD domain-containing protein)
- xbx-1 (Cytoplasmic dynein 2 light intermediate chain 1)
- ist-1 (IRS-type PTB domain-containing protein)
- F10G2.11 (pseudo)
- ZK121.2 (R3H domain-containing protein)
- F59D6.1 (Activin_recp domain-containing protein;Chitinase)
- txt-12 (transcellular chaperone signaling (x)cross tissue)
- nas-28 (Zinc metalloproteinase nas-28)
- kcnl-4 (Calmodulin-binding domain-containing protein)
- odr-2 (Homolog of Odr-2 (Two);Protein quiver;Protein sleepless)
- F46A8.11 (DUF7154 domain-containing protein)
- grl-5 (Ground-like domain-containing protein)
- nhr-6 (Nuclear hormone receptor family member nhr-6)
- glb-27 (Globin domain-containing protein)
- nssp-86 (neuronal small secreted protein)
- cut-4 (Cuticlin-4)
- daf-28 (uncharacterized protein)
- T22F7.4 (DUF19 domain-containing protein)

Further genes annotated to more specific terms (4):
- hda-4 (Histone deacetylase 4)
- arrd-6 (Arrestin C-terminal-like domain-containing protein)
- arr-1 (Beta-arrestin arr-1)
- pam-1 (Puromycin-sensitive aminopeptidase)
